Disease: optic atrophy 12
Species: Danio rerio
Database: Alliance of Genome Resources disease annotations
Description: An optic atrophy that is characterized by slowly progressive visual impairment with onset usually in the first decade and that has material basis in heterozygous mutation in the AFG3L2 gene on chromosome 18p11.
Identifier: DOID:0080840
Synonyms: OPA12
Parent terms: is a autosomal dominant disease; is a Hereditary Optic Atrophies
Evidence codes: IEA electronic annotation

Associated genes (1):
- afg3l2 (AFG3 like matrix AAA peptidase subunit 2): implicated via orthology, IEA based on AFG3 (Sce), AFG3L2 (Hsa), YTA12 (Sce)
